Organism: Homo sapiens
Source: Enrichr library COMPARTMENTS Curated 2025
Set type: proteins located in a subcellular compartment
Resource: https://compartments.jensenlab.org/Search

Genes (20):
BOD1, BUB1, BUB1B, CCNB1, CENPF, DSN1, KANSL1, KNL1, MIS12, NDC80, NUF2, PLK1, PMF1-BGLAP, SKA1, SKA2, SKA3, SPC24, SPC25, SPDL1, ZWINT

Gene set: OUTER KINETOCHORE
